# Myoepithelial cell, Bone marrow

Organism: Homo sapiens
Source: CellMarker 2.0
Tissue: Bone marrow
Condition: normal

Marker genes (2):
- α-SMA: review (PMID 32485263)
- vimentin: review (PMID 32485263)

Cell Ontology: CL:0000185
Papers: CD4 + and CD8 + cytotoxic T lymphocytes may induce mesenchymal cell apoptosis in IgG 8-related disease. The Journal of allergy and clinical immunology 2020 (PMID 32485263)
